# sarcoglycan complex

Organism: Bos taurus
Source: Gene Ontology annotations
Aspect: cellular component
Evidence codes: IBA biological aspect of ancestor; IEA electronic annotation

A protein complex formed of four sarcoglycans plus sarcospan; there are six known sarcoglycans: alpha-, beta-, gamma-, delta-, epsilon- and zeta-sarcoglycan; all are N-glycosylated single-pass transmembrane proteins. The sarcoglycan-sarcospan complex is a subcomplex of the dystrophin glycoprotein complex, and is fixed to the dystrophin axis by a lateral association with the dystroglycan complex.

Genes annotated directly (2):
- SGCA (sarcoglycan alpha): part of, IEA
- SGCZ (sarcoglycan zeta): part of, IEA

Genes annotated directly: part of, IEA; IBA (4):
- SGCE (sarcoglycan epsilon)
- SGCD (sarcoglycan delta)
- SGCG (sarcoglycan gamma)
- SGCB (sarcoglycan beta)

Identifier: GO:0016012
Synonyms: sarcoglycan-sarcospan complex
Parent terms: is a plasma membrane protein complex; part of dystroglycan complex
